Phenotype: monopolar actin cortical patch localization to new end
Species: Schizosaccharomyces pombe
Database: PomBase single-locus phenotype annotations
Description: A physical cellular phenotype observed in the vegetative growth phase of the life cycle in which actin cortical patches are localized to only the new end of a cell following cell division.
Identifier: FYPO:0007997
Parent terms: is a monopolar actin cortical patch localization during vegetative growth

Genes whose perturbation gives this phenotype (1):
- tea1 (cell end marker Tea1): tea1delta (deletion, microscopy) PMID:15184402
